# NRD1

Organism: Saccharomyces cerevisiae
Source: YeastEnrichr library PPI Hubs BioGRID 2018
Set type: interaction partners of the named gene

Genes (152):
ACC1, ADE12, ADE17, ADE5, AHP1, AIR2, BET3, BMT6, CAL4, CBC2, CLB1, CSL4, DHH1, DIP5, DIS3, DLD3, DVL2, ELA1, ETT1, FAR3, FCP1, FCY2, FMP40, GLY1, GUA1,
HAP5, HEK2, HHT1, HHT2, HPT1, IBA57, IMD2, IMD3, ISW1, LDOC1, LEU4, LOT5, LSR1, MCD1, MCO14, MIT1, MLS1, MNN4, MPP6, MPT5, MRH1, MTR4, NAB2, NAB3, NAB6,
NCW2, NIT3, NNR2, NPL3, NRD1, NTS2-1, PAB1, PAF1, PAP2, PCF11, PIL1, PIR5, PMA1, PNC1, PRC1, PUB1, PUF2, PUF3, REF2, RNT1, RPB10, RPB2, RPB3, RPB4, RPB5,
RPB7, RPC82, RPD3, RPL4B, RPO21, RPO26, RPS14B, RPS9A, RRP4, RRP43, RRP45, RRP6, SEC31, SEN1, SKI6, SLG1, SNL1, SNR10, SNR11, SNR128, SNR13, SNR189, SNR190, SNR3, SNR34,
SNR35, SNR39B, SNR4, SNR40, SNR42, SNR45, SNR46, SNR49, SNR5, SNR50, SNR52, SNR56, SNR59, SNR60, SNR8, SNR82, SNR83, SNR85, SNR86, SNT309, SPE2, SPT21, SPT5, SRC1, SRO9,
SSB1, SSB2, STO1, SUI3, SUP35, SWF1, TDH3, TEF1, TFS1, TIF4632, TPI1, TPO3, TRM82, TSA1, URA2, URA8, USA1, UTP23, XBP1, XRN1, YDJ1, YGR240C-A, YNL146W, YNL190W, YPL245W,
YPQ2, ZPS1
